Compound: PD186795
Species: Homo sapiens
Database: Probes & Drugs

Targets (4):
- CSF1R (colony stimulating factor 1 receptor): biochemical pActivity 5.96
- MITF (melanocyte inducing transcription factor): cellular pActivity 4.92
- PF3D7_1443900: biochemical pActivity 5.36
- HSP90AA1 (heat shock protein 90 alpha family class A member 1): biochemical pActivity 5.44
